# Holoprosencephaly

Organism: Homo sapiens
Source: Enrichr library Rare Diseases AutoRIF Gene Lists
Set type: genes associated with a disease
Resource: https://amp.pharm.mssm.edu/geneshot/

Genes (129):
FOXG1 MTOR TRIO CFC1 EGF RUNX2 ZIC3 INS GDF1 LRP2 DKK1 GPI PAX9 FGFR3 SIX6 KY FOXH1 SOX2 GLI2 POLE PAX2 EN1 CYP26A1 NPC1 PTER
BMPR1A PRL MOS APOB AIDA GLI1 SIX4 LHX3 NPAS3 SUFU NOG CA1 EN2 CPO ABR CDON CBLIF CRIPTO SNX6 DHCR7 ANG DCC PITX1 TBX19 PTCH1
PAX7 XK DHH FGF8 FGFR1 SACS MSX2 HP BMP4 IGHD ZIC2 BOC PROP1 PGAP1 SIX2 PITX2 SHH FAS HTR5A HESX1 BMP2 RAB23 MNX1 TRH PRCP
FOXJ1 DLL1 TGIF2 SIX3 NKX2-1 WNT1 STIL BCR TWSG1 NOSIP GLI3 HHIP ZIC1 GSC LHX4 BARX1 IHH MSC CYP26B1 POMC TGIF1 ZIC4 CHD7 FOXA2 EMX2
NODAL POU1F1 SIX1 SMO C2 VAX1 SOX3 GHRHR ARC PAX6 ZIC5 GAS1 OTX2 STAR KIF7 MSX1 SRY CDC42 TG WNT3A CHIA CHRD SMAD2 VANGL2 PRRX1
LSS POR DISP1 WNT8B
